GOBP_RIBOSE_PHOSPHATE_METABOLIC_PROCESS
Mus musculus, MSigDB 2026.2.Mm, GO biological process

ribose phosphate metabolic process

Exact source: GO:0019693

Members (414):
1700009N14Rik, Abcc6, Abcc9, Actn3, Ada, Adcy1, Adcy10, Adcy2, Adcy3, Adcy4, Adcy5, Adcy6, Adcy7, Adcy8, Adcy9, Adcyap1, Adcyap1r1, Adk, Adnp, Adpgk, Adsl, Adss1, Adss2, Ak1, Ak2,
Ak3, Ak4, Ak5, Ak9, Aldoa, Aldoart2, Aldob, Aldoc, Ampd1, Ampd2, Ampd3, Antkmt, App, Aprt, Arl2, Arnt, Atg5lrt, Atic, Atp1a2, Atp1b1, Atp2b2, Atp5f1a, Atp5f1b, Atp5f1c, Atp5f1d,
Atp5f1e, Atp5if1, Atp5mc1, Atp5mc2, Atp5mc3, Atp5me, Atp5mf, Atp5mg, Atp5pb, Atp5pd, Atp5pf, Atp5po, Atp6v1a, Atp6v1b1, Atp6v1b2, Atp7a, Atpsckmt, Bad, Bcl2l1, Bcl2l13, Bend3, Bloc1s6, Bpgm, Cacnb4, Cad,
Cartpt, Cbfa2t3, Cda, Cfh, Clpx, Cmpk1, Col6a1, Cox11, Cox6b2, Ctns, Ctps1, Ctps2, Dck, Ddit4, Dhodh, Dnajc30, Dnm1l, Dpyd, Dpys, Ednrb, Efl1, Eif6, Eno1, Eno2, Eno3,
Eno4, Enpp1, Enpp3, Entpd1, Entpd4, Entpd5, Entpd6, Entpd7, Ep300, Epha2, Esrrb, Fabp1, Fam210b, Fam3a, Fbp1, Fignl1, Fis1, Fkrp, Flcn, Foxk1, Foxk2, G6pd2, G6pdx, Gale, Galk1,
Galt, Gapdh, Gapdhrt, Gapdhrt2, Gapdhs, Gart, Gck, Gda, Gimap7, Git1, Gm45837, Gmpr, Gmpr2, Gmps, Gnai3, Gnat1, Gpd1, Gpi1, Gpr87, Gtpbp1, Guca2b, Gucy1a1, Gucy1a2, Gucy1b1, Gucy1b2,
Gucy2c, Gucy2d, Gucy2e, Gucy2f, Gucy2g, Guk1, Hdac4, Hif1a, Hint1, Hk1, Hk2, Hk3, Hkdc1, Hnf1a, Hprt1, Hrh3, Hspa12a, Hspa1a, Hspa1b, Hspa8, Htr2a, Ier3, Ifng, Igf1, Il3,
Il4, Impdh1, Impdh2, Ins1, Ins2, Insr, Itpa, Jmjd8, Khk, Ldhc, Ldhd, Letmd1, Lipa, Lrrk2, Map2k1, Mfn1, Mfsd8, Mir1a-1, Mir1a-2, Mlst8, Mlxipl, Mpi, mt-Atp6, mt-Atp8, mt-Nd1,
mt-Nd2, mt-Nd3, mt-Nd4, mt-Nd4l, mt-Nd5, mt-Nd6, Mtch2, Mthfd1, Mtor, Mttp, Myc, Myh3, Myh6, Myh7, Myh8, Myog, Ncor1, Ndufa1, Ndufa10, Ndufa11, Ndufa12, Ndufa13, Ndufa2, Ndufa3, Ndufa5,
Ndufa6, Ndufa7, Ndufa8, Ndufa9, Ndufab1, Ndufb1, Ndufb10, Ndufb11, Ndufb2, Ndufb3, Ndufb4, Ndufb5, Ndufb6, Ndufb7, Ndufb8, Ndufb9, Ndufc1, Ndufc2, Ndufs1, Ndufs2, Ndufs3, Ndufs4, Ndufs5, Ndufs6, Ndufs7,
Ndufs8, Ndufv1, Ndufv2, Ndufv3, Nme1, Nme2, Nme3, Nme4, Nme5, Nme6, Nme7, Nme9, Nmnat1, Nppa, Nppb, Nppc, Npr1, Npr2, Npr3, Nt5c, Nt5c1a, Nt5c1b, Nt5c2, Nt5c3, Nt5e,
Nt5m, Ntsr1, Nudt14, Nudt18, Nudt2, Nudt5, Nudt9, Nupr1, Ogt, Ola1, Opa1, Ostn, P2rx7, Paics, Pals1, Pals2, Papss1, Papss2, Parg, Parp1, Pde10a, Pde1a, Pde4a, Pde4b, Pde4c,
Pde4d, Pde5a, Pde7a, Pde7b, Pde8a, Pde8b, Pde9a, Pfas, Pfkfb1, Pfkfb2, Pfkfb3, Pfkfb4, Pfkl, Pfkm, Pfkp, Pgam1, Pgam2, Pgk1, Pgk2, Pid1, Pklr, Pkm, Pnp, Ppara, Ppargc1a,
Ppat, Ppp2ca, Prkaa1, Prkaa2, Prkaca, Prkag1, Prkag2, Prkag3, Prkn, Prps1, Prps1l3, Prps2, Prpsap1, Prpsap2, Prxl2c, Psen1, Ptger2, Ptger3, Ptger4, Pth2, Pygl, Rab23, Ran, Rasl2-9, Rfk,
Rhoa, Rhoq, Rnaseh2b, Rora, Rptor, Rundc3a, S100a1, Sdha, Sdhb, Sdhc, Sdhd, Selenon, Sirt6, Slc25a12, Slc25a13, Slc25a25, Slc2a6, Slc4a1, Slc4a4, Sphk2, Src, Stat3, Stoml2, Sult1b1, Sult1c1,
Sult1e1, Sult2a1, Sult2a2, Sult2a3, Sult2a4, Sult2a5, Sult2a6, Sult2a7, Sult2a8, Sult2b1, Tafazzin, Tgfb1, Tigar, Tkfc, Tmsb4x, Tpi1, Trem2, Trex1, Trim63, Tspo, Uchl1, Uck1, Uck2, Uckl1, Ucp2,
Umps, Uox, Upb1, Upp1, Upp2, Uprt, Urad, Urah, Vcp, Xdh, Xpo4, Yap1, Zbtb20, Zbtb7a
